Organism: Homo sapiens
Source: miEAA, NPInter mature

microRNAs (1):
hsa-miR-106a-3p

microRNA set: RP11-873E20.1
